Organism: Homo sapiens
Source: Enrichr library Rummagene signatures
Set type: gene sets mined from supplementary tables of open-access papers
Resource: https://rummagene.com/

Labelled down (14):
- BCOR (BCL6 corepressor)
- BORA (BORA aurora kinase A activator)
- CBL (Cbl proto-oncogene)
- CCNF (cyclin F)
- CDCA8 (cell division cycle associated 8)
- CKS2 (CDC28 protein kinase regulatory subunit 2)
- GAS2L3 (growth arrest specific 2 like 3)
- HJURP (Holliday junction recognition protein)
- KIF18A (kinesin family member 18A)
- KLF12 (KLF transcription factor 12)
- KMT5A (lysine methyltransferase 5A)
- PSRC1 (proline and serine rich coiled-coil 1)
- SACK1D (scaffolding CK1 anchoring protein D)
- UBALD2 (UBA like domain containing 2)

Gene list: PMC3198437-pone.0025758.pdf-2-Down-regulation
Study: PMC3198437
